Organism: Homo sapiens
Source: Gene Ontology annotations
Aspect: biological process
Evidence codes: IEA electronic annotation

Genes annotated directly (2):
- EDNRA (endothelin receptor type A): involved in, IEA
- EDN1 (endothelin 1): involved in, IEA

GO term: cellular response to human chorionic gonadotropin stimulus
Any process that results in a change in state or activity of a cell (in terms of movement, secretion, enzyme production, gene expression, etc.) as a result of a human chorionic gonadotropin stimulus.
Identifier: GO:0044751
Synonyms: cellular response to human chorionic gonadotrophin stimulus
Parent terms: is a response to human chorionic gonadotropin; is a cellular response to gonadotropin stimulus
